# ACTB-1003

Organism: Homo sapiens
Source: Probes & Drugs

Targets (15):
- BCR (BCR activator of RhoGEF and GTPase): biochemical pActivity 5.38
- DDR1 (discoidin domain receptor tyrosine kinase 1): biochemical pActivity 6.5
- DDR2 (discoidin domain receptor tyrosine kinase 2): biochemical pActivity 5.49
- FGFR1 (fibroblast growth factor receptor 1): biochemical pActivity 7.4
- FLT3 (fms related receptor tyrosine kinase 3): biochemical pActivity 6.33
- FRK (fyn related Src family tyrosine kinase): biochemical pActivity 5.73
- MAP3K11 (mitogen-activated protein kinase kinase kinase 11): biochemical pActivity 5.52
- MAP4K2 (mitogen-activated protein kinase kinase kinase kinase 2): biochemical pActivity 5.38
- MAPK9 (mitogen-activated protein kinase 9): biochemical pActivity 5.82
- PRKCD (protein kinase C delta): biochemical pActivity 5.29
- RET (ret proto-oncogene): biochemical pActivity 7.03
- RPS6KA1 (ribosomal protein S6 kinase A1): biochemical pActivity 5.38
- RPS6KA3 (ribosomal protein S6 kinase A3): biochemical pActivity 5.28
- RPS6KA6 (ribosomal protein S6 kinase A6): biochemical pActivity 5.57
- TNK1 (tyrosine kinase non receptor 1): biochemical pActivity 5.9
